Organism: Aspergillus nidulans FGSC A4
Source: Gene Ontology annotations
Aspect: molecular function
Evidence codes: IDA direct assay

Genes annotated directly (3):
- ANIA_00134 (protein arginine N-methyltransferase): enables, IDA PMID:15311944
- ANIA_03096 (protein arginine methyltransferase RmtB): enables, IDA PMID:15311944
- rmtA (protein-arginine omega-N methyltransferase HMT1): enables, IDA PMID:15311944

GO term: histone H4R3 methyltransferase activity
Catalysis of the reaction: S-adenosyl-L-methionine + (histone H4)-arginine (position 3) = S-adenosyl-L-homocysteine + (histone H4)-N-methyl-arginine (position 3). This reaction is the addition of a methyl group to the arginine residue at position 3 of histone H4, producing histone H4R3me.
Identifier: GO:0044020
Synonyms: histone H4KR3 methylation; histone H4R3 arginine methylase activity; histone methylase activity (H4-R3 specific); histone methyltransferase activity (H4-R3 specific); histone-arginine N-methyltransferase activity (H4-R3 specific)
Parent terms: is a protein-arginine N-methyltransferase activity; is a histone H4 methyltransferase activity
